Organism: Candida parapsilosis CDC317
Source: Gene Ontology annotations
Aspect: cellular component
Evidence codes: IEA electronic annotation

Genes annotated directly (3):
- HOG1 (mitogen-activated protein kinase): located in, IEA
- HSP60 (chaperone ATPase): located in, IEA
- CPAR2_405130 (uncharacterized protein): located in, IEA

GO term: mitochondrial intermembrane space
The region between the inner and outer lipid bilayers of the mitochondrial envelope.
Identifier: GO:0005758
Synonyms: mitochondrial envelope lumen
Parent terms: is a organelle envelope lumen; part of mitochondrial envelope
